Organism: Drosophila melanogaster
Source: FlyEnrichr library GO Biological Process GeneRIF
Set type: genes linked to the term through PubMed papers that mention both

Genes (23):
- aop (anterior open)
- bsh (brain-specific homeobox)
- chinmo (Chronologically inappropriate morphogenesis)
- dan (distal antenna)
- danr (distal antenna-related)
- dve (defective proventriculus)
- EcR (Ecdysone receptor)
- H15 (H15)
- hb (hunchback)
- hpo (hippo)
- hth (homothorax)
- kn (knot)
- mid (midline)
- nmo (nemo)
- pk (prickle)
- sav (salvador)
- sd (scalloped)
- svp (seven up)
- wg (wingless)
- wge (winged eye)
- wts (warts)
- Xrp1 (Xrp1)
- yki (yorkie)

Gene list: specification of animal organ identity (GO:0010092)
